spleen (part 3 of 6)
Mus musculus, Alliance of Genome Resources curated wild-type expression

Identifier: EMAPA:18767
Parent terms: is a hemolymphoid system gland; part of hemolymphoid system; part of immune system
Child terms with annotated genes: spleen capsule (28); spleen pulp (91); spleen smooth muscle (1); spleen trabeculum (24); spleen marginal zone (7); spleen marginal sinus (3); spleen vascular element (6)
Aspect: anatomical structure

Genes expressed here, continued:
- Stx2: (TS28, knock-in reporter) PMID:24194600
- Prkacb: (TS28, RT-PCR)
- Erf: (TS28, knock-in reporter) PMID:24194600
- Ccrl2: (TS28, RT-PCR)
- Sdha: (TS28, knock-in reporter) PMID:24194600
- Tyms: (TS28, knock-in reporter) PMID:24194600
- Usp42: (TS28, northern) PMID:16904385
- Retreg2: (TS28, northern) PMID:19838196
- Gfi1b: (TS28, RT-PCR) PMID:24013501
- Pds5b: (TS28, RT-PCR) PMID:17652350
- Mrps25: (TS28, knock-in reporter) PMID:24194600
- Mir181c: (TS28, RT-PCR) PMID:17597072
- Insm2: (TS28, northern) PMID:21343251
- Mybl2: (TS28, northern) PMID:8649849; (TS28, northern) PMID:8808690; 1 more
- Smad5: (TS28, northern) PMID:10079220; (TS28, northern) PMID:9076683
- Rint1: (TS28, knock-in reporter) PMID:24194600
- Emc9: (TS28, RT-PCR) PMID:11345588
- D1Pas1: (TS28, knock-in reporter) PMID:24194600
- Col18a1: (TS28, northern) PMID:7876242; (TS28, knock-in reporter) PMID:24194600
- Rarg: (TS28, RT-PCR); (TS28, northern) PMID:2544807
- Casp4: (TS28, RT-PCR) PMID:27914912
- Impa2: (TS28, western) PMID:23205734
- Nudt14: (TS28, knock-in reporter) PMID:24194600
- Cd55: (TS28, RT-PCR)
- Gpr151: (TS28, RT-PCR)
- Raet1d: (TS28, RT-PCR) PMID:10894171
- Tfdp1: (TS28, northern) PMID:9000141
- Alcam: (TS28, RT-PCR) PMID:24562769
- Elmod1: (TS28, northern) PMID:22558334
- Cul4a: (TS28, western) PMID:28178526; (TS28, knock-in reporter) PMID:24194600
- Lig3: (TS28, RT-PCR) PMID:12383505
- AA465934: (TS28, RT-PCR) PMID:12383505
- Nedd4: (TS28, RT-PCR) PMID:19164599
- Casp3: (TS28, immunohistochemistry) PMID:31827281
- Nsd3: (TS28, knock-in reporter) PMID:24194600
- Spo11: (TS28, RT-PCR) PMID:10534401
- Rnf13: (TS28, knock-in reporter) PMID:24194600; (TS28, RT-PCR) PMID:19292867
- Pkdcc: (TS28, northern) PMID:19097194
- Zscan5b: (TS28, RT-PCR) PMID:31155506
- Chmp2b: (TS28, western) PMID:25698751
- Rcc1: (TS28, RT-PCR) PMID:8842733
- Clspn: (TS28, knock-in reporter) PMID:24194600; (TS28, northern) PMID:17290426
- D11Pas74: (TS28, RT-PCR) PMID:12383505
- Dync1h1: (TS27, RT-PCR) PMID:16309881; (TS28, RT-PCR) PMID:16309881
- Dbr1: (TS28, knock-in reporter) PMID:24194600
- Ikzf2: (TS28, RNA in situ) PMID:9560339
- Dkk2: (TS28, RT-PCR) PMID:10495270
- Nt5c3: (TS28, immunohistochemistry) PMID:11180800; (TS28, northern) PMID:11180800
- Lhfpl1: (TS28, RT-PCR) PMID:26964900
- Hmga1 (high mobility group AT-hook 1): (TS28, northern) PMID:11801530; (TS28, northern) PMID:10767541; 1 more
- Clec4n: (TS28, RT-PCR) PMID:31202927; (TS28, northern) PMID:10363996
- Adcy10: (TS28, RT-PCR) PMID:10737962
- Kif2c: (TS28, knock-in reporter) PMID:24194600
- Pcsk5: (TS28, RT-PCR) PMID:16354705; (TS28, knock-in reporter) PMID:24194600
- Ddrgk1: (TS28, knock-in reporter) PMID:24194600
- Cse1l: (TS28, northern) PMID:11564884
- Nmt1: (TS28, northern) PMID:15753093
- Sema6b: (TS28, northern) PMID:9361278
- H2-DMb1: (TS28, northern) PMID:8774363; (TS28, RT-PCR)
- Glrx3 (glutaredoxin 3): (TS28, northern) PMID:21575136
- Kcnq1: (TS27, RT-PCR) PMID:9618174; (TS28, RT-PCR) PMID:9799609
- Il1rl1: (TS28, RNA in situ) PMID:7883081; (TS28, RNase protection) PMID:8131748; 3 more
- Fem1b: (TS28, northern) PMID:9828124
- Ndst4: (TS28, RT-PCR) PMID:11087757
- Sdr9c7: (TS28, northern) PMID:12234675
- H2-Q2: (TS28, RT-PCR) PMID:18416856
- Map4k2: (TS28, RT-PCR)
- Bace1: (TS28, RNA in situ) PMID:11032903
- Txndc5: (TS28, knock-in reporter) PMID:24194600
- Cyp7b1: (TS28, RT-PCR) PMID:12745259; (TS28, RT-PCR)
- Xrcc3: (TS28, knock-in reporter) PMID:24194600
- Prrx1: (TS28, northern) PMID:1383943
- Eef1b2: (TS27, RT-PCR) PMID:24589776; (TS28, RT-PCR) PMID:24589776
- Dnaja1: (TS28, knock-in reporter) PMID:24194600
- Cbx1: (TS28, northern) PMID:7579889; (TS28, northern); 1 more
- Slc38a12: (TS28, knock-in reporter) PMID:24194600
- Spint1: (TS28, RT-PCR) PMID:20152175
- Ppfibp2 (PTPRF interacting protein, binding protein 2 (liprin beta 2)): (TS28, RT-PCR) PMID:9199242
- Tpp1 (tripeptidyl peptidase I): (TS28, RT-PCR)
- Apbb2: (TS28, knock-in reporter) PMID:24194600
- Mettl28: (TS28, knock-in reporter) PMID:24194600
- Nxf2: (TS28, RT-PCR) PMID:11566096
- Atp6v0b: (TS28, northern) PMID:11441017
- Adam23: (TS27, RT-PCR) PMID:24589776; (TS28, RT-PCR) PMID:24589776
- Adgrd1: (TS28, RT-PCR) PMID:31202927
- Pon2: (TS28, RT-PCR); (TS28, RT-PCR) PMID:12840045
- Anapc7: (TS28, western) PMID:34942119; (TS27, western) PMID:34942119
- Pms1: (TS28, northern) PMID:9500552
- H2-DMa: (TS28, RT-PCR)
- Slc2a1: (TS28, RT-PCR); (TS28, RT-PCR) PMID:21574244
- Rps28: (TS28, RT-PCR) PMID:15112104
- Rbp4: (TS28, knock-in reporter) PMID:24194600
- Arhgef10: (TS28, knock-in reporter) PMID:24194600
- Eda2r: (TS28, RT-PCR) PMID:14749376
- Hnf4a: (TS28, RT-PCR) PMID:18803630
- Bcl11a: (TS28, RT-PCR) PMID:10757802; (TS28, northern) PMID:10757802
- Acd (adrenocortical dysplasia): (TS28, northern) PMID:15537664; (TS28, RT-PCR) PMID:15537664
- Rab11fip3: (TS27, RT-PCR) PMID:17089410; (TS28, RT-PCR) PMID:17089410
- Scn8a: (TS28, RT-PCR) PMID:9295353
- Sart1: (TS28, knock-in reporter) PMID:24194600
- Snap91: (TS28, western) PMID:25552701
- Rbbp7: (TS28, RNase protection) PMID:7503932
- Dgkd: (TS28, RT-PCR) PMID:17021016
- Ssb: (TS28, northern) PMID:16449655
- Wnt7a: (TS28, RT-PCR) PMID:18800919
- Nkx2-3: (TS28, RT-PCR) PMID:21705651
- Cd22: (TS28, RT-PCR)
- Atf7ip: (TS28, RNA in situ) PMID:10777215
- Phaf1: (TS28, RT-PCR) PMID:15537664
- Ggnbp2: (TS28, RT-PCR) PMID:8842733
- Lbr (lamin B receptor): (TS28, northern) PMID:18621876
- Tcf4: (TS28, northern) PMID:8001124
- Cenpu: (TS28, northern) PMID:15116101; (TS28, western) PMID:15116101; 3 more
- Ctsc: (TS28, RT-PCR)
- Zscan21: (TS28, northern) PMID:1284028
- Ankrd27: (TS28, RT-PCR) PMID:16525121
- Gjc1: (TS28, knock-in reporter) PMID:24194600
- Casp9: (TS28, northern) PMID:9708736
- Rab43 (RAB43, member RAS oncogene family): (TS28, knock-in reporter) PMID:24194600
- Scn9a: (TS28, RT-PCR)
- Pten: (TS28, western) PMID:20665729; (TS28, northern) PMID:9799734
- Toe1: (TS28, knock-in reporter) PMID:24194600
- Serf2: (TS28, RT-PCR) PMID:37130781
- Fzd9: (TS28, northern) PMID:10198163
- En2: (TS28, RT-PCR)
- Slc1a4: (TS28, RT-PCR) PMID:15631009
- Oas1e: (TS28, RT-PCR) PMID:31322925
- Lims1: (TS28, northern) PMID:12651156
- Htra4 (HtrA serine peptidase 4): (TS28, RT-PCR) PMID:26353049
- Adamts18: (TS28, RT-PCR) PMID:27638769
- Atf3: (TS28, RT-PCR)
- Klf1: (TS28, western) PMID:17242208; (TS28, RT-PCR) PMID:15344908; 2 more
- Mark3: (TS28, northern) PMID:8346215
- Cradd: (TS28, northern) PMID:9806843; (TS28, RT-PCR) PMID:9806843
- Mast3: (TS28, knock-in reporter) PMID:24194600
- Gmcl1: (TS28, northern) PMID:10448096
- Pdia3: (TS28, RT-PCR)
- Bco1: (TS28, northern) PMID:11092891
- Abcf1: (TS28, knock-in reporter) PMID:28542262; (TS28, northern) PMID:28542262
- Lyve1: (TS28, RT-PCR) PMID:21705651; (TS26, immunohistochemistry) PMID:21705651; 2 more
- Gprc5b: (TS28, RT-PCR) PMID:15677768
- Hnrnpa1: (TS28, RT-PCR) PMID:28077597; (TS28, western) PMID:28077597
- H60a: (TS28, RT-PCR) PMID:10894171
- Septin5: (TS28, RT-PCR) PMID:14614146; (TS28, knock-in reporter) PMID:24194600
- Sephs2: (TS28, northern) PMID:8986768
- Vasn: (TS25, knock-in reporter) PMID:22426063
- Rlf: (TS28, western) PMID:25857663
- Mthfd1l: (TS28, RT-PCR) PMID:24733394
- Slc25a3: (TS28, knock-in reporter) PMID:24194600; (TS28, RT-PCR) PMID:25313962
- Dtna: (TS28, RT-PCR) PMID:23055939
- Nnat: (TS28, northern) PMID:7556909
- Sgms2: (TS28, RT-PCR) PMID:31202927
- Slc43a3: (TS28, knock-in reporter) PMID:24194600; (TS28, northern) PMID:11704567
- Add1: (TS28, western) PMID:18723693; (TS28, RT-PCR) PMID:23055939
- Mnat1: (TS28, RT-PCR)
- Mylip: (TS28, knock-in reporter) PMID:24194600
- Tdrd12: (TS28, northern) PMID:12787504
- Sts: (TS26, RNA in situ) PMID:9348204; (TS24, RNA in situ) PMID:9348204
- Fbxo15: (TS28, northern) PMID:12787504
- Atp6v0d1: (TS28, northern) PMID:12527205; (TS28, RT-PCR) PMID:12963731; 1 more
- Ikzf3: (TS28, knock-in reporter) PMID:24194600; (TS28, RT-PCR) PMID:29536159; 1 more
- Bad: (TS28, RT-PCR)
- Cep295nl: (TS28, knock-in reporter) PMID:24194600; (TS28, RT-PCR) PMID:16985004
- Duoxa1: (TS28, RT-PCR) PMID:20233719
- Mir205: (TS26, RT-PCR) PMID:24116130
- H4c1: (TS28, RT-PCR) PMID:21605641; (TS27, RT-PCR) PMID:21605641
- Ptpn18: (TS28, northern) PMID:8875997; (TS28, northern) PMID:8977243; 1 more
- Sncg: (TS28, RT-PCR) PMID:18424589
- St6galnac4: (TS28, RT-PCR) PMID:10381338; (TS28, northern) PMID:10207017
- Atat1: (TS28, RT-PCR) PMID:23720746
- Junb: (TS28, knock-in reporter) PMID:24194600
- H2-M2: (TS28, immunohistochemistry) PMID:33542915; (TS28, RT-PCR) PMID:18416856
- Serpinb2: (TS28, RT-PCR) PMID:8902998
- Limk2: (TS28, northern) PMID:9425257; (TS28, western) PMID:16399995; 1 more
- H2-Q10: (TS28, RT-PCR) PMID:18416856
- Trim11: (TS28, northern) PMID:18275850
- Ly6k: (TS28, immunohistochemistry) PMID:20920470; (TS28, RT-PCR) PMID:20920470
- Prelp: (TS28, knock-in reporter) PMID:24194600
- Stxbp2: (TS25, RNA in situ) PMID:8774707
- Pip4k2c: (TS28, knock-in reporter) PMID:24194600
- Sbf2: (TS28, northern) PMID:16750429
- Kmt5b: (TS28, northern) PMID:18676810
- Ctcf: (TS26, immunohistochemistry) PMID:38951485; (TS28, RT-PCR)
- Jun: (TS28, RT-PCR)
- Lama4: (TS28, knock-in reporter) PMID:24194600
- Nrarp: (TS28, northern) PMID:11783997
- Cit: (TS28, northern) PMID:8543060
- Pcdhb15: (TS25, RT-PCR) PMID:19956686
- Ttc9: (TS28, western) PMID:22917536
- Vhl: (TS24, RNA in situ) PMID:8521303
- Kcnma1: (TS28, RT-PCR) PMID:16081418
- Plk3: (TS28, RT-PCR) PMID:21574244
- Trp53: (TS28, western) PMID:24013501; (TS28, immunohistochemistry) PMID:24013501; 2 more
- Sned1: (TS28, northern) PMID:15162516; (TS25, RNA in situ) PMID:15162516
- C1qb: (TS28, knock-in reporter) PMID:24194600
- Tmem116: (TS28, RT-PCR) PMID:34789718
- Ackr4: (TS28, RT-PCR)
- Zbtb43: (TS28, knock-in reporter) PMID:24194600
- Abcb6: (TS28, northern) PMID:16467350
- Akap11: (TS28, knock-in reporter) PMID:24194600
- Exosc8: (TS28, knock-in reporter) PMID:24194600
- Irs1: (TS28, RT-PCR)
- Tagln: (TS28, RNase protection) PMID:8575061
- Selenoh (selenoprotein H): (TS28, western) PMID:17337453; (TS28, northern) PMID:17337453
- Dnajc9: (TS28, knock-in reporter) PMID:24194600
- Slc7a1: (TS28, RT-PCR) PMID:9334265
- Glis3: (TS28, northern) PMID:14500813
- Dytn: (TS28, RT-PCR) PMID:17233888
- Slc35a1 (solute carrier family 35 (CMP-sialic acid transporter), member 1): (TS28, northern) PMID:10578063
- Mir151: (TS28, RT-PCR) PMID:17597072
- Aebp2: (TS28, western) PMID:41168462
- Dmpk: (TS28, RT-PCR) PMID:9158137
- Ssh2 (slingshot protein phosphatase 2): (TS28, northern) PMID:14531860
- Prkcsh: (TS28, knock-in reporter) PMID:24194600
- St3gal3: (TS28, northern) PMID:9184827; (TS27, northern) PMID:9184827; 1 more
- Rb1: (TS28, northern) PMID:2671991
- Wfikkn1: (TS28, RT-PCR) PMID:31960486
- Phf6: (TS28, northern) PMID:17698420
- Elp1: (TS28, northern) PMID:11747609
- Crip1: (TS28, RT-PCR)
- Zfpm1: (TS28, northern) PMID:9230307; (TS28, northern) PMID:14614148; 1 more
- Glg1: (TS28, northern) PMID:20023171
- Siah1a: (TS28, northern) PMID:8404535
- Fh1: (TS28, northern) PMID:9032278
- Gprc5c: (TS28, northern) PMID:15677768
- Ager: (TS28, RT-PCR)
- Csrnp3: (TS28, RT-PCR) PMID:17433858
- Psen1: (TS28, knock-in reporter) PMID:24194600; (TS28, RT-PCR)
- Nlrp4f: (TS28, RT-PCR) PMID:31575650
- Porcn: (TS28, RNase protection) PMID:10866835; (TS28, RT-PCR) PMID:10866835
- P4ha2: (TS27, RT-PCR) PMID:41999892; (TS28, RT-PCR) PMID:41999892
- Kif21a: (TS28, knock-in reporter) PMID:24194600
- Mrpl47: (TS28, knock-in reporter) PMID:24194600
- Slc45a3: (TS28, knock-in reporter) PMID:24194600
- Alkbh1: (TS28, RT-PCR) PMID:21072209
- Mamdc2: (TS28, RT-PCR) PMID:31202927
- Dnajc24: (TS28, northern) PMID:11595173
- Ptn: (TS28, RT-PCR) PMID:9325176; (TS28, RT-PCR)
- Kif27: (TS28, northern) PMID:16459297
- Dhx30: (TS28, knock-in reporter) PMID:24194600
- Ripor1: (TS28, RT-PCR) PMID:15537664
- Tmem208: (TS28, RT-PCR) PMID:15537664
- Gtf2a1: (TS28, RT-PCR) PMID:16412700
- F2rl2: (TS28, northern) PMID:15457341; (TS28, northern) PMID:9716134
- Ighm: (TS26, immunohistochemistry) PMID:17330803; (TS28, immunohistochemistry) PMID:29507409; 2 more
- Fgf21: (TS28, RT-PCR) PMID:28336912
- Slc47a1: (TS28, RT-PCR) PMID:11161784
- Psme2 (proteasome (prosome, macropain) activator subunit 2 (PA28 beta)): (TS28, RT-PCR) PMID:11345588
- Uqcrq: (TS28, RT-PCR) PMID:16901643
- Celf4: (TS28, western) PMID:11158314
- Dyrk2: (TS28, RT-PCR) PMID:11159515; (TS28, northern) PMID:11159515
- Hsd17b2: (TS28, northern) PMID:9224647
- Fmnl1: (TS28, RT-PCR) PMID:26272686; (TS28, northern) PMID:10958683; 1 more
- Rab11b: (TS28, RT-PCR) PMID:15112104
- Mir9-1: (TS28, RT-PCR) PMID:17597072
- Slc25a5: (TS28, northern) PMID:9207786
- Daam1: (TS28, RT-PCR) PMID:26272686
- Dnajc16: (TS28, knock-in reporter) PMID:24194600
- Adora2a: (TS28, RT-PCR)
- Ipo8: (TS28, knock-in reporter) PMID:24194600
- Rnf121 (ring finger protein 121): (TS28, knock-in reporter) PMID:24194600
- Mafk: (TS28, northern) PMID:7706310; (TS28, RT-PCR) PMID:10409670
- Lpar6: (TS28, knock-in reporter) PMID:24194600
- Cln8: (TS28, northern) PMID:15826318; (TS28, RT-PCR) PMID:15826318
- Ghsr: (TS28, knock-in reporter) PMID:24194600
- Pycard (PYD and CARD domain containing): (TS28, northern) PMID:11139337
- Mir344b: (TS28, RT-PCR) PMID:27034842
- Rnf10: (TS28, knock-in reporter) PMID:24194600
- Ece1: (TS28, northern) PMID:10811845
- Hmbs: (TS28, knock-in reporter) PMID:24194600
- Nckap1: (TS28, RT-PCR) PMID:19015308
- Fgf3: (TS28, RT-PCR) PMID:8223243
- Tuba3a: (TS28, RT-PCR) PMID:34326397
- Mapk7: (TS28, northern) PMID:12093914
- Hacd3: (TS28, RT-PCR) PMID:17431699
- Ism1: (TS28, RT-PCR) PMID:24675886
- Snrk: (TS28, RT-PCR) PMID:12234663
- Txnl1: (TS28, RNA in situ) PMID:16438969
- H2bc22: (TS28, northern) PMID:2707490
- Rtkn: (TS28, RT-PCR)
- Prss33: (TS28, RT-PCR) PMID:14583634
- Aff3: (TS28, northern) PMID:16024815
- Dmbt1: (TS28, northern) PMID:10444583
- Smarca2: (TS28, western) PMID:9843504
- Mir211 (microRNA 211): (TS28, RT-PCR) PMID:17597072
- Pmaip1: (TS28, RT-PCR) PMID:24013501
- Cerk: (TS28, northern) PMID:11956206
- Elmo3: (TS28, RT-PCR) PMID:15537664; (TS28, RT-PCR) PMID:31521773
- Cyp2s1: (TS28, RT-PCR) PMID:15752708; (TS28, RT-PCR) PMID:12745259
- Patz1: (TS28, northern) PMID:10669750
- Gata2 (GATA binding protein 2): (TS28, RT-PCR) PMID:16461905; (TS28, RT-PCR) PMID:9452491; 1 more
- Strn4: (TS28, knock-in reporter) PMID:24194600
- Ccnt1 (cyclin T1): (TS28, western) PMID:19364821
- F3 (coagulation factor III, tissue factor): (TS28, immunohistochemistry) PMID:16409465
- Zfp365: (TS28, RT-PCR) PMID:16617106
- Elof1: (TS28, knock-in reporter) PMID:24194600
- Gzf1: (TS28, northern) PMID:14522971
- Gtf2i: (TS28, RT-PCR) PMID:19111598; (TS28, northern) PMID:9521869
- Fkbp5: (TS28, RT-PCR)
- Phyh: (TS28, northern) PMID:10686344; (TS26, northern) PMID:10686344; 1 more
- Ctdp1: (TS28, western) PMID:33408128
- Ddit3: (TS28, knock-in reporter) PMID:24194600
- Tspo: (TS28, RT-PCR) PMID:19729679; (TS28, RT-PCR) PMID:14630713
- 4933427D14Rik: (TS28, knock-in reporter) PMID:24194600
- Cd48: (TS28, RT-PCR) PMID:16943360; (TS28, RT-PCR) PMID:31202927
- Eif4h: (TS28, knock-in reporter) PMID:24194600; (TS28, RT-PCR) PMID:11003705; 1 more
- Mxd1 (MAX dimerization protein 1): (TS28, northern) PMID:7896882
- Myc: (TS27, northern) PMID:2470008; (TS28, northern) PMID:2470008; 1 more
- Nabp2: (TS28, RT-PCR) PMID:23459151
- Tab2: (TS28, northern) PMID:12556483; (TS28, northern) PMID:12433684
- Sik1 (salt inducible kinase 1): (TS28, knock-in reporter) PMID:24194600
- D11Pas30: (TS28, RT-PCR) PMID:12383505
- D11Pas49: (TS28, RT-PCR) PMID:12383505
- Dip2b: (TS28, western) PMID:32153366
- Pfpl: (TS28, northern) PMID:10885754
- Arl4a: (TS28, northern) PMID:10980193
- F2r: (TS28, northern) PMID:15457341
- Mtss1: (TS28, northern) PMID:12482861
- Gimap6: (TS28, knock-in reporter) PMID:24194600
- Mir7-1: (TS28, northern) PMID:29887379; (TS28, RT-PCR) PMID:17597072
- Cdkl3: (TS28, RT-PCR) PMID:18412109
- Pla2g2a: (TS28, northern) PMID:11313018
- Drd3: (TS28, RT-PCR)
- Kmt2c: (TS28, RT-PCR) PMID:16459028
- Cat: (TS28, RT-PCR) PMID:32152094; (TS26, RT-PCR) PMID:32152094
- Ran: (TS28, RNA in situ) PMID:20028981
- Suco: (TS28, northern) PMID:20440000
- Rad50: (TS26, northern) PMID:8910585; (TS28, northern) PMID:8910585; 1 more
- H2-T24 (histocompatibility 2, T region locus 24): (TS28, RT-PCR) PMID:18416856
- Appl2 (adaptor protein, phosphotyrosine interaction, PH domain and leucine zipper containing 2): (TS28, western) PMID:20665729
- Crot: (TS28, RT-PCR) PMID:28335007
- Dazap2: (TS28, northern) PMID:14530442
- Hnrnpk: (TS28, northern) PMID:19170760
- Cpa6: (TS28, RT-PCR) PMID:15950771
- Stk38: (TS28, knock-in reporter) PMID:24194600
- Mid1ip1: (TS28, knock-in reporter) PMID:24194600
- Syne2: (TS28, RT-PCR) PMID:22826121
- Dnajc28: (TS28, knock-in reporter) PMID:24194600
- Adam33: (TS28, RT-PCR) PMID:11897009
- Metrn: (TS28, northern) PMID:18059000; (TS28, northern) PMID:15085178
- Tmem176b: (TS28, northern) PMID:16814752
- Rer1: (TS28, knock-in reporter) PMID:24194600; (TS28, western) PMID:30260951
- Slc39a5 (solute carrier family 39 (metal ion transporter), member 5): (TS28, knock-in reporter) PMID:24194600
- Clcn3: (TS28, northern) PMID:7665160
- Hsd11b2: (TS28, RT-PCR) PMID:15537664
- Slc35b4: (TS28, knock-in reporter) PMID:24194600
- Mecom: (TS28, northern) PMID:1893871
- Flt4: (TS28, northern) PMID:9012504; (TS28, RT-PCR) PMID:21705651
- Fhod1: (TS28, RT-PCR) PMID:26272686
- Prelid2: (TS28, RT-PCR) PMID:31202927
- Adam17 (a disintegrin and metallopeptidase domain 17): (TS28, RNA in situ) PMID:11032903
- Hmox1: (TS28, northern) PMID:15081633; (TS26, western) PMID:37480265; 1 more
- Asah2: (TS28, northern) PMID:14557071
- Tatdn2: (TS28, knock-in reporter) PMID:24194600
- Megf9: (TS28, northern) PMID:16981854
- Kcmf1: (TS28, RT-PCR) PMID:18603407
- Slc72a1: (TS28, northern) PMID:9299464
- Cyp20a1: (TS28, RT-PCR) PMID:12745259
- Irak1: (TS28, northern) PMID:8663605
- Pla2g2d: (TS28, northern) PMID:10383420; (TS28, northern) PMID:10531313
- Itgax: (TS24, immunohistochemistry) PMID:17628549; (TS27, immunohistochemistry) PMID:17628549; 2 more
- Baz1b: (TS28, northern) PMID:9858827
- Fpgs: (TS28, RT-PCR)
- Atp6v0c (ATPase, H+ transporting, lysosomal V0 subunit C): (TS28, northern) PMID:11441017
- Fcna: (TS28, RNA in situ) PMID:15950722; (TS28, RT-PCR) PMID:15950722; 1 more
- Kmt5c: (TS28, northern) PMID:18676810
- Tuba8: (TS28, RT-PCR) PMID:20466094
- Srsf2: (TS28, northern) PMID:11101696
- Kat5: (TS28, northern) PMID:17517537
- Chst2 (carbohydrate sulfotransferase 2): (TS28, northern) PMID:9712885; (TS28, northern) PMID:10435581
- Poglut2: (TS28, RT-PCR) PMID:11167020
- Plet1: (TS28, RT-PCR) PMID:17302988
- Nop10: (TS28, knock-in reporter) PMID:24194600
- Jchain (immunoglobulin joining chain): (TS28, RT-PCR) PMID:11902337; (TS28, northern) PMID:11902337
- Wnt8a: (TS28, RT-PCR) PMID:10640709; (TS28, RT-PCR) PMID:34861058
- Map2k6: (TS28, RT-PCR)
- Cnot10: (TS28, western) PMID:21741365
- Nr4a1: (TS28, northern) PMID:1491694
- Ctsk (cathepsin K): (TS28, northern) PMID:8814310
- Ranbp1: (TS28, RT-PCR) PMID:14614146
- Sox6: (TS28, RT-PCR); (TS27, northern) PMID:9755172; 3 more
- Aldoa: (TS28, knock-in reporter) PMID:24194600
- Tor1aip1: (TS28, knock-in reporter) PMID:24194600
- Insl6: (TS28, RT-PCR) PMID:19520787
- Nrn1: (TS28, RT-PCR) PMID:18265009
- Gsk3b: (TS28, knock-in reporter); (TS28, RT-PCR); 1 more
- Sptbn4: (TS28, western) PMID:11294830
- Aqp8: (TS28, RT-PCR) PMID:9388476
- Capn7: (TS28, knock-in reporter); (TS28, RT-PCR)
- Twsg1: (TS28, RT-PCR)
- Ppard: (TS28, western) PMID:22154759; (TS28, RT-PCR); 3 more
- Trbv14 (T cell receptor beta, variable 14): (TS28, RT-PCR)
- Mapre1: (TS28, RT-PCR)
- Ncf1 (neutrophil cytosolic factor 1): (TS28, RT-PCR) PMID:31202927; (TS24, RT-PCR) PMID:10447107; 1 more
- Micos13: (TS28, knock-in reporter) PMID:24194600
- Cdkn2d: (TS28, northern) PMID:10498883; (TS28, northern) PMID:9244355; 1 more
- Pde8a: (TS28, northern) PMID:9671792
- Galp: (TS28, knock-in reporter) PMID:24194600
- Dnajc2: (TS28, RT-PCR)
- Htr2b: (TS28, RT-PCR)
- Aven: (TS28, RT-PCR) PMID:12971998
- Rwdd2b: (TS28, RT-PCR) PMID:10729227
- Nos3: (TS28, RT-PCR)
- Usp40: (TS28, RT-PCR) PMID:28148530
- Fndc4: (TS28, knock-in reporter) PMID:24194600
- Rpsa: (TS28, RT-PCR)
- Mcm10: (TS28, RT-PCR) PMID:21693137
- Muc16: (TS28, RT-PCR) PMID:18637025
- Tapbp: (TS28, RT-PCR) PMID:15112104
- Tmsb10: (TS28, RT-PCR) PMID:19233202
- Mns1: (TS28, RT-PCR)
- Abi3 (ABI family member 3): (TS28, knock-in reporter) PMID:24194600
- Mef2b: (TS28, northern) PMID:9443808; (TS28, RT-PCR) PMID:9443808
- Wnt10b: (TS28, northern) PMID:8875992
- Orai1: (TS28, RT-PCR) PMID:27399837
- Tnks2: (TS28, knock-in reporter) PMID:24194600
- Iws1: (TS28, immunohistochemistry) PMID:30208029
- Lrp6: (TS28, RT-PCR) PMID:18800919
- Abcd3: (TS28, northern) PMID:10504404
- Arnt2 (aryl hydrocarbon receptor nuclear translocator 2): (TS25, RNA in situ) PMID:12502753; (TS27, RNA in situ) PMID:12502753
- Stc1: (TS28, northern) PMID:11897801; (TS28, northern) PMID:9027337
- Gabpa: (TS28, northern) PMID:15656975; (TS28, northern) PMID:1340465; 2 more
- Cilk1: (TS28, knock-in reporter) PMID:24194600
- Map2k7 (mitogen-activated protein kinase kinase 7): (TS28, northern) PMID:9405446; (TS28, northern) PMID:9312105
- Plrg1: (TS28, northern) PMID:19307306
- Slc6a3: (TS28, knock-in reporter) PMID:24194600
- Wt1: (TS28, northern) PMID:1671709; (TS25, RT-PCR) PMID:19956686; 1 more
- Mbd6: (TS28, knock-in reporter) PMID:24194600
- Fermt2: (TS28, northern) PMID:16876785; (TS28, RT-PCR) PMID:16876785
- Gp6: (TS28, RNA in situ) PMID:10961879
- Tfap2a: (TS28, RNase protection) PMID:1989904
- Prpf18: (TS28, knock-in reporter) PMID:24194600
- Ccnt2: (TS28, western) PMID:19364821
- Fn1: (TS27, immunohistochemistry) PMID:16836587; (TS28, immunohistochemistry) PMID:7526952; 4 more
- Fat2: (TS28, RT-PCR) PMID:16059920
- Lep: (TS28, RT-PCR)
- Pafah1b2: (TS28, RT-PCR)
- Mmp19: (TS28, northern) PMID:11092553
- Ezh1: (TS28, RT-PCR) PMID:40923763; (TS28, RT-PCR) PMID:9584197; 3 more
- Nedd1: (TS28, northern) PMID:8157664
- Commd7: (TS28, northern) PMID:12801642
- Larp7: (TS28, RT-PCR) PMID:8842733
- Cbx2: (TS24, immunohistochemistry) PMID:15899914; (TS24, western) PMID:15899914; 1 more
- Chrna2: (TS28, RT-PCR)
- Cdh4: (TS28, northern) PMID:8247017
- Kcnb2: (TS28, RT-PCR) PMID:18603407
- Socs3: (TS28, northern) PMID:9032278
- Flt1: (TS28, RT-PCR)
- Fkbp3: (TS28, northern) PMID:15908283
- Cdk14: (TS28, northern) PMID:9547506
- Rhd: (TS28, northern) PMID:10495887
- Retreg3: (TS28, northern) PMID:19838196
- Mir344c: (TS28, RT-PCR) PMID:27034842
- Dkk1: (TS28, RT-PCR) PMID:10495270
- Nwd1: (TS28, western) PMID:30004576
- Mmp8: (TS26, northern) PMID:9611252
- Prkab1: (TS28, knock-in reporter) PMID:24194600
- Cyp4a14: (TS25, RT-PCR) PMID:22154759; (TS27, RT-PCR) PMID:22154759; 1 more
- Col6a4: (TS28, RT-PCR) PMID:21057832; (TS28, RT-PCR) PMID:18276594
- Srcin1: (TS28, knock-in reporter) PMID:24194600
- Celsr2: (TS28, RT-PCR)
- Rpl5: (TS28, northern) PMID:12051830
- H2-T27 (histocompatibility 2, T region locus 27): (TS28, RT-PCR) PMID:18416856
- Smagp: (TS28, RT-PCR) PMID:31202927
- Foxp4: (TS28, northern) PMID:14516685; (TS28, northern) PMID:12818433
- Gpr183: (TS28, knock-in reporter) PMID:24194600
- Mcm9: (TS28, RT-PCR) PMID:21987787
- Cep126: (TS28, knock-in reporter) PMID:24194600
- Cidec: (TS28, RT-PCR)
- Tssc4: (TS27, RT-PCR) PMID:10915772
- Fibin (fin bud initiation factor homolog (zebrafish)): (TS28, RT-PCR) PMID:21615908
- Bnip3 (BCL2/adenovirus E1B interacting protein 3): (TS28, RT-PCR) PMID:31202927
- Tmsb15l: (TS28, RT-PCR) PMID:19233202
- Trpc6: (TS28, knock-in reporter) PMID:24194600
- Bcl2l11: (TS28, western) PMID:17955375
- Amigo3: (TS28, RT-PCR) PMID:12629050
- Zglp1 (zinc finger, GATA-like protein 1): (TS28, northern) PMID:21123517
- Nup62: (TS28, knock-in reporter) PMID:24194600
- Myg1: (TS28, RT-PCR) PMID:19014353
- Btk: (TS28, RT-PCR) PMID:9560157
- Plcg1: (TS28, RT-PCR)
- Akr1a1: (TS28, northern) PMID:10842086
- Cluh: (TS28, western) PMID:28188211
- Ppm1g: (TS28, RT-PCR)
- Foxo1: (TS28, northern) PMID:10880363; (TS28, knock-in reporter) PMID:24194600
- Slc75a1 (solute carrier family 75 member 1): (TS28, knock-in reporter) PMID:24194600
- St3gal5: (TS28, RT-PCR) PMID:10381338
- Pou2af1: (TS28, knock-in reporter) PMID:24194600; (TS28, RT-PCR)
- Cops3: (TS28, northern) PMID:12972600
- Hsd17b8: (TS28, RT-PCR) PMID:15112104
- F2rl3: (TS28, RNA in situ) PMID:9716134; (TS28, northern) PMID:9716134
- Ptpn9: (TS28, northern) PMID:16330817
- Rnf112: (TS28, knock-in reporter) PMID:24194600
- Ttll6: (TS28, knock-in reporter) PMID:24194600
- Atp6v0a2: (TS28, RT-PCR) PMID:10702241; (TS28, western) PMID:7619235; 3 more
- Bcl2l1: (TS26, RT-PCR) PMID:8952545; (TS28, nuclease S1) PMID:7607090; 5 more
- Hsd3b4: (TS28, RT-PCR) PMID:8647315
- Dennd2d (DENN domain containing 2D): (TS28, knock-in reporter) PMID:24194600
- Hoxb5: (TS25, RT-PCR) PMID:9108390; (TS26, RT-PCR) PMID:9108390; 3 more
- St8sia4 (ST8 alpha-N-acetyl-neuraminide alpha-2,8-sialyltransferase 4): (TS28, RT-PCR) PMID:10381338; (TS28, northern) PMID:8690732
- Spa17: (TS28, western) PMID:11415432
- Herpud2: (TS28, knock-in reporter) PMID:24194600
- Zc3h8: (TS28, northern) PMID:11318609
- Ppp2r5b: (TS28, northern) PMID:15095873
- Myh1: (TS28, RT-PCR)
- Slc25a21: (TS28, RT-PCR) PMID:19825180
- Cd47: (TS28, RT-PCR)
- H2-Q7: (TS28, RT-PCR) PMID:8952959; (TS28, RT-PCR) PMID:9746747; 1 more
- Eno3: (TS28, RT-PCR)
- Col4a1: (TS28, RT-PCR)
- Tmpo: (TS28, RT-PCR)
- Inf2: (TS28, knock-in reporter) PMID:24194600
- Naca: (TS28, RT-PCR) PMID:25313962
- Tmem14c: (TS28, northern) PMID:25157825; (TS28, RT-PCR) PMID:25157825
- Thy1: (TS28, immunohistochemistry) PMID:21705651
- Lnx2: (TS28, RT-PCR) PMID:36674899; (TS28, northern) PMID:11922143
- Gdf3: (TS28, northern) PMID:12787504
- Tank: (TS28, RT-PCR)
- Coro2a (coronin, actin binding protein 2A): (TS28, northern) PMID:9778037
- Nras: (TS28, RT-PCR) PMID:28117393
- Jup: (TS28, RT-PCR); (TS28, knock-in reporter) PMID:24194600
- Neu4: (TS28, RT-PCR) PMID:19506080
- Ppp1r11: (TS28, northern) PMID:17342733; (TS28, RT-PCR) PMID:17342733
- Pax5: (TS28, RT-PCR) PMID:14512296
- Retreg1: (TS28, northern) PMID:19838196
- Pla2g1b (phospholipase A2, group IB, pancreas): (TS28, northern) PMID:11313018; (TS28, northern) PMID:10531313
- Efemp1: (TS28, knock-in reporter) PMID:24194600
- Zbtb35: (TS28, RT-PCR) PMID:12163020
- Adcy4: (TS28, RT-PCR); (TS28, knock-in reporter)
- Kat2b: (TS28, northern) PMID:9742083
- Steap3: (TS28, knock-in reporter) PMID:24194600
- Nudt16: (TS28, western) PMID:21070968; (TS28, northern) PMID:21070968
- Axl: (TS28, RT-PCR) PMID:7784083; (TS28, RT-PCR); 2 more
- Lepr: (TS28, RT-PCR); (TS28, northern) PMID:8616721; 1 more
- Tcirg1: (TS28, RT-PCR) PMID:10702241; (TS28, northern) PMID:11393791; 2 more
- Cyp2b10: (TS28, RT-PCR) PMID:22154759
- Mirg: (TS26, RT-PCR) PMID:22033866
- Csf1r: (TS28, RT-PCR) PMID:20504948
- Stx18: (TS28, knock-in reporter) PMID:24194600
- Krt5: (TS28, knock-in reporter) PMID:24194600
- Myorg: (TS28, knock-in reporter) PMID:24194600
- Prdx5: (TS28, western) PMID:10753630; (TS28, northern) PMID:10753630
- Lrrk1: (TS28, knock-in reporter) PMID:24194600
- F8: (TS28, RT-PCR)
- Meioc: (TS28, RT-PCR) PMID:26742488
- Ca3: (TS28, RT-PCR) PMID:31202927
- Tprg1l (transformation related protein 63 regulated 1 like): (TS28, RT-PCR) PMID:18256694
- Casp2 (caspase 2): (TS28, RT-PCR)
- Gprc5d: (TS28, RT-PCR) PMID:15677768
- Ei24: (TS28, RT-PCR); (TS28, northern) PMID:10965130
- Rbm6: (TS28, northern) PMID:10353602
- Il6ra (interleukin 6 receptor, alpha): (TS28, knock-in reporter) PMID:24194600
- Cnn1: (TS28, RT-PCR) PMID:22157009
- Cck: (TS28, knock-in reporter) PMID:24194600; (TS28, RT-PCR)
- Tmem129: (TS28, knock-in reporter) PMID:24194600
- Jam2: (TS28, knock-in reporter) PMID:24194600; (TS28, RT-PCR) PMID:16914739
- Usp8: (TS28, western) PMID:11500497; (TS28, northern) PMID:11500497
- Rgs13: (TS28, northern) PMID:12193720
- Atxn2: (TS28, northern) PMID:9668173; (TS28, RT-PCR) PMID:9668173
- Zfp932: (TS28, RT-PCR) PMID:21177534
- Emg1: (TS28, northern) PMID:20858271
- Atp2a2: (TS28, knock-in reporter) PMID:24194600
- Arglu1: (TS28, RT-PCR) PMID:30698747
- Ltb: (TS28, northern) PMID:7846035
- Tug1: (TS28, northern) PMID:15797018
- Cops2: (TS28, western) PMID:15183309; (TS28, northern) PMID:10087198
- Coxfa4l2: (TS28, RT-PCR) PMID:31202927
- Frem2: (TS28, RT-PCR) PMID:17462874
- Srd5a3: (TS28, knock-in reporter) PMID:24194600
- Slc22a21: (TS28, RT-PCR) PMID:11010964
- Otulin: (TS28, western) PMID:27523608
- Cox15: (TS28, knock-in reporter) PMID:24194600
- Vps35: (TS28, RT-PCR); (TS28, RT-PCR) PMID:8678978
- Plvap: (TS28, northern) PMID:11401446
- Tac2: (TS28, RT-PCR)
- Nckap1l (NCK associated protein 1 like): (TS28, RT-PCR) PMID:19015308
- Lbh (limb-bud and heart): (TS28, northern) PMID:11336496
- Gpr87: (TS28, knock-in reporter) PMID:24194600
- D11Pas78: (TS28, RT-PCR) PMID:12383505
- Cds2: (TS28, RNA in situ) PMID:16023307; (TS28, northern) PMID:16023307
- Gpc4: (TS28, northern) PMID:7657705
- Slc41a1: (TS28, knock-in reporter) PMID:24194600
- Gmnn: (TS28, northern) PMID:16924111; (TS28, western) PMID:16924111
- Fndc3b: (TS28, knock-in reporter) PMID:24194600
